# ZNF18 (zinc finger protein 18)

Organism: Homo sapiens
Source: TransmiR v3, ChIP-seq

Level 1: binding at a predicted promoter (16):
hsa-mir-12114, hsa-mir-12135, hsa-mir-12136, hsa-mir-1294, hsa-mir-4477a, hsa-mir-4517, hsa-mir-4681, hsa-mir-548e, hsa-mir-583, hsa-mir-658, hsa-mir-6716, hsa-mir-6759, hsa-mir-6791, hsa-mir-8071-1, hsa-mir-8071-2, hsa-mir-8072

Level 2: binding at a promoter supported by high-throughput data (5):
hsa-mir-659, hsa-mir-6866, hsa-mir-6766, hsa-mir-3654, hsa-mir-6878
